Phenotype: proteinosis
Species: Mus musculus
Database: Mouse Genome Informatics, Mammalian Phenotype annotations of single-gene genotypes
Description: disordered protein formation and distribution, especially manifested by the accumulation of excess or abnormal proteins in tissues
Identifier: MP:0010999
Parent terms: is a abnormal protein level
Child terms with annotated genes: pulmonary alveolar proteinosis (6)

Genes whose perturbation gives this phenotype (1):
- Sugct (succinyl-CoA glutarate-CoA transferase): Sugct<tm1.2Kald>/Sugct<tm1.2Kald> PMID:31722069

Further genes annotated to more specific terms (6):
Copa, Csf2rb, Npc1, Csf2, Adgrf5, Npc2
